# mitotic cohesin complex

Organism: Schizosaccharomyces pombe
Source: Gene Ontology annotations
Aspect: cellular component
Evidence codes: IBA biological aspect of ancestor; IDA direct assay; IPI physical interaction

A cohesin complex that mediates sister chromatid cohesion during mitosis; has a subunit composition distinct from that of the meiotic cohesin complex.

Genes annotated directly (5):
- psc3 (mitotic cohesin complex non-SMC subunit Psc3): part of, IDA PMID:11069892; IPI PMID:11069892; IDA PMID:24291789
- psm1 (cohesin subunit Psm1): part of, IDA PMID:11069892; IPI PMID:11069892; IDA PMID:24291789; IDA PMID:26687354
- psm3 (cohesin subunit Psm3): part of, IDA PMID:11069892; IPI PMID:11069892; IDA PMID:24291789; IDA PMID:26687354; 1 more
- rad21 (mitotic cohesin complex non-SMC subunit Rad21): part of, IDA PMID:11069892; IPI PMID:11069892; IDA PMID:24291789; IBA
- sgo2 (shugoshin Sgo2): part of, IBA

Identifier: GO:0030892
Parent terms: is a cohesin complex
